microRNA set: SSX1
Species: Homo sapiens
Database: miEAA, miRTarBase mature

microRNAs (1):
- hsa-miR-7-5p
